CHST15 (Homo sapiens): relations recorded in curated interaction databases

CHST15 interacts with CANX (IntAct/BioGRID) [PMID 26496610, 28514442, 33961781]; CASC3 (IntAct/BioGRID) [PMID 26496610]; CCNB1 (IntAct/BioGRID) [PMID 26496610]; CEPT1 (IntAct/BioGRID) [PMID 26496610]; DIPK1A (BioGRID) [PMID 33961781]; EIF5A (IntAct/BioGRID) [PMID 26496610]; ERC1 (IntAct/BioGRID) [PMID 26496610]; FARS2 (IntAct/BioGRID) [PMID 26496610]; FKBP7 (BioGRID) [PMID 33961781]; HCK (BioGRID/HPRD) [PMID 10749872]; HIVEP1 (IntAct/BioGRID) [PMID 26496610]; ILKAP (IntAct/BioGRID) [PMID 26496610]; KLHDC2 (IntAct/BioGRID) [PMID 26496610]; LPGAT1 (IntAct/BioGRID) [PMID 26496610]; LYN (HPRD) [PMID 10749872]; MEOX2 (BioGRID) [PMID 32296183]; MORN5 (IntAct/BioGRID) [PMID 28514442, 33961781]; MTARC1 (BioGRID) [PMID 33961781]; NDUFAF2 (IntAct/BioGRID) [PMID 26496610]; NLRP12 (IntAct) [PMID 32226298]; PHF5A (IntAct/BioGRID) [PMID 26496610]; PIN4 (IntAct/BioGRID) [PMID 28514442, 33961781]; PLEKHG1 (IntAct/BioGRID) [PMID 26496610]; RABL6 (IntAct/BioGRID) [PMID 26496610]; RRAGD (HPRD) [PMID 11073942].
CHST15 interacts with SLC25A19 (IntAct/BioGRID) [PMID 26496610]; SLC35E1 (IntAct/BioGRID) [PMID 26496610]; SLC43A3 (IntAct/BioGRID) [PMID 26496610]; TJAP1 (IntAct/BioGRID) [PMID 26496610]; TOP3B (BioGRID) [PMID 35748872]; VIRMA (BioGRID) [PMID 29507755].